Organism: Gallus gallus
Source: Gene Ontology annotations
Aspect: cellular component
Evidence codes: IBA biological aspect of ancestor; IEA electronic annotation; ISS sequence or structural similarity

Genes annotated directly (8):
- RAB10 (RAB10, member RAS oncogene family): is active in, IBA | located in, IEA; ISS
- RAB14 (RAB14, member RAS oncogene family): is active in, IBA | located in, IEA; ISS
- SLC1A1 (solute carrier family 1 member 1): is active in, IEA | located in, IEA
- TMEM230 (transmembrane protein 230): located in, ISS; IEA
- VPS50 (VPS50 subunit of EARP/GARPII complex): located in, ISS; IEA
- VPS51 (VPS51 subunit of GARP complex): located in, IEA; ISS
- VPS53 (VPS53 subunit of GARP complex): located in, IEA; ISS
- WASHC1 (WASH complex subunit 1): is active in, IBA | located in, ISS

Genes annotated directly: is active in, IBA | located in, IEA (14):
- SLC9A6 (solute carrier family 9 member A6)
- SLC9A9 (solute carrier family 9 member A9)
- DENND6A (DENN domain containing 6A)
- ATP11C (ATPase phospholipid transporting 11C)
- SXPH (saxiphilin)
- ATP11B (ATPase phospholipid transporting 11B (putative))
- TBC1D14 (TBC1 domain family member 14)
- ATP11A (ATPase phospholipid transporting 11A)
- PHETA1 (PH domain containing endocytic trafficking adaptor 1)
- MELTF (melanotransferrin)
- RAB11FIP5 (RAB11 family interacting protein 5)
- RELCH (RAB11 binding and LisH domain, coiled-coil and HEAT repeat containing)
- TF (transferrin (ovotransferrin))
- PHETA2 (PH domain containing endocytic trafficking adaptor 2)

Genes annotated directly: located in, IEA (57):
- AMOTL2 (angiomotin like 2)
- OPTN (optineurin)
- VPS16 (VPS16 core subunit of CORVET and HOPS complexes)
- GPER1 (G protein-coupled estrogen receptor 1)
- RAB11FIP3 (RAB11 family interacting protein 3)
- LMTK2 (lemur tyrosine kinase 2)
- RAB7L1 (RAB7, member RAS oncogene family-like 1)
- SYT11 (synaptotagmin 11)
- SH3TC2 (SH3 domain and tetratricopeptide repeats 2)
- LDLRAP1 (low density lipoprotein receptor adaptor protein 1)
- ARFGEF2 (ADP ribosylation factor guanine nucleotide exchange factor 2)
- CFTR (cystic fibrosis transmembrane conductance regulator)
- SORL1 (sortilin related receptor 1)
- TUBGCP4 (tubulin gamma complex associated protein 4)
- ARHGAP44 (Rho GTPase activating protein 44)
- ITSN1 (intersectin 1)
- SLC30A10 (solute carrier family 30 member 10)
- A0A8V1ABB1
- MICALL1 (MICAL like 1)
- RABGEF1 (RAB guanine nucleotide exchange factor 1)
- FER1L6 (fer-1 like family member 6)
- AQP2 (aquaporin 2)
- VAMP3 (vesicle-associated membrane protein 3)
- NISCH (nischarin)
- COMMD1 (copper metabolism domain containing 1)
- RABEP1 (rabaptin, RAB GTPase binding effector protein 1)
- A0A8V0Z084
- KCNK7 (potassium two pore domain channel subfamily K member 7)
- RAN (RAN, member RAS oncogene family)
- SLC31A1 (solute carrier family 31 member 1)
- SLC11A2 (solute carrier family 11 member 2)
- TPP1 (tripeptidyl peptidase 1)
- TFRC (transferrin receptor)
- STX8 (syntaxin 8)
- MCTP1 (multiple C2 and transmembrane domain containing 1)
- MICALL2 (MICAL like 2)
- VTI1B (vesicle transport through interaction with t-SNAREs 1B)
- SNF8 (SNF8, ESCRT-II complex subunit)
- INPP5F (inositol polyphosphate-5-phosphatase F)
- RAB11A (RAB11A, member RAS oncogene family)
- A0A8V1AJP1
- MCOLN2 (mucolipin 2)
- RNF11 (ring finger protein 11)
- LAMP5 (lysosomal associated membrane protein family member 5)
- SGK3 (serum/glucocorticoid regulated kinase family, member 3)
- CLCN4 (chloride voltage-gated channel 4)
- UNC13D (unc-13 homolog D)
- ATP9A (ATPase phospholipid transporting 9A (putative))
- RAP2A (RAP2A, member of RAS oncogene family)
- ABCG1 (ATP binding cassette subfamily G member 1)
- RAB17 (RAB17, member RAS oncogene family)
- DYNC1I1 (dynein cytoplasmic 1 intermediate chain 1)
- AP1G1 (adaptor related protein complex 1 gamma 1 subunit)
- AVL9 (AVL9 cell migration associated)
- BACE1 (beta-secretase 1)
- RAP2B (RAP2B, member of RAS oncogene family)
- ATG9A (autophagy related 9A)

Genes annotated directly: is active in, IBA (8):
A0A3Q2UD49, DENND6B, FCHSD1, FCHSD2, GPR161, RAB10L, RAB11AL, SLC9A7

Further genes annotated to more specific terms (47):
ABCB11, LZTR1, NEU3, RAB8B, INPP4A, STX10, FZD7, DYNC1LI1, A0A8V0YC00, CMTM6, RAB12, NSG1, LOC107049991, RAC1, AP3M1, PDLIM4, SCAMP3, ATP13A3, STX12, NTRK1, ABHD17C, A0A8V0ZAK7, RAB11FIP4, ABHD17B, RAB11FIP2,
NDRG1, RAB8A, SLC26A7, ZDHHC2, EHD4, ARF6, ADAMTS9, SLC9A5, SLC9A3, SNX18, EHD3, ZFYVE27, ENTREP1, ATP13A4, SCAMP4, RAB11FIP1, CATSPER4, SNX27, SCAMP5, STX11, PACSIN2, PLEKHB2

GO term: recycling endosome
An organelle consisting of a network of tubules that functions in targeting molecules, such as receptors transporters and lipids, to the plasma membrane.
Identifier: GO:0055037
Synonyms: endosomal recycling compartment
Parent terms: is a endosome
Child terms with annotated genes: recycling endosome lumen (1); recycling endosome membrane (68); peri-centrosomal recycling endosome (1); postsynaptic recycling endosome (4); EARP complex (3)
